Organism: Homo sapiens
Source: Harmonizome dataset GAD Gene-Disease Associations
Set type: disease
Association: gene-disease associations curated from genetic association studies
Measurement: genetic association by data aggregation from genome-wide association and other genetic association studies

Genes (14):
- ACE (angiotensin I converting enzyme)
- APOE (apolipoprotein E)
- CAVIN3 (caveolae associated protein 3)
- COL1A2 (collagen type I alpha 2 chain)
- HDAC4 (histone deacetylase 4)
- IL10 (interleukin 10)
- MTHFR (methylenetetrahydrofolate reductase)
- NPR1 (natriuretic peptide receptor 1)
- PROS1 (protein S)
- SH3GL2 (SH3 domain containing GRB2 like 2, endophilin A1)
- SHPK (sedoheptulokinase)
- TGFB1 (transforming growth factor beta 1)
- TMCO5A (transmembrane and coiled-coil domains 5A)
- XRCC1 (X-ray repair cross complementing 1)

Set: carotid artery stenosis; carotid stenosis
disease cluster belonging to disease group cardiovascular (Genetic Association Database)
